Organism: Macaca mulatta
Source: Gene Ontology annotations
Aspect: cellular component
Evidence codes: IBA biological aspect of ancestor; IEA electronic annotation; ISS sequence or structural similarity

Genes annotated directly (6):
- ABCA3 (ATP binding cassette subfamily A member 3): located in, IEA
- CTSH (cathepsin H): located in, IEA; ISS
- LOC114674079: located in, IEA
- LOC719235: located in, IEA; ISS
- SFTPB (surfactant protein B): is active in, IBA
- SFTPC (surfactant protein C): is active in, IBA

Further genes annotated to more specific terms (1):
- TMEM63B (transmembrane protein 63B)

GO term: alveolar lamellar body
A specialized secretory organelle found in type II pneumocytes and involved in the synthesis, secretion, and reutilization of pulmonary surfactant.
Identifier: GO:0097208
Parent terms: is a lamellar body
Child terms with annotated genes: alveolar lamellar body membrane (2)
